GO term: very-low-density lipoprotein particle receptor binding
Species: Macaca mulatta
Database: Gene Ontology annotations
Description: Binding to a very-low-density lipoprotein receptor.
Identifier: GO:0070326
Synonyms: very-low-density lipoprotein receptor binding; VLDL receptor binding; VLDLR binding
Parent terms: is a lipoprotein particle receptor binding
Aspect: molecular function
Evidence codes: IBA biological aspect of ancestor; IEA electronic annotation

Genes annotated directly (4):
- APOE (apolipoprotein E): enables, IEA
- RELN (reelin): enables, IEA
- PCSK9 (proprotein convertase subtilisin/kexin type 9): enables, IEA
- LRPAP1 (LDL receptor related protein associated protein 1): enables, IBA; IEA
